microRNA set: aspartic-type peptidase activity (GO:0070001)
Species: Homo sapiens
Database: miEAA, GO Annotations indirect mature

microRNAs (7):
- hsa-miR-1226-3p
- hsa-miR-339-5p
- hsa-miR-26b-5p
- hsa-miR-335-5p
- hsa-miR-484
- hsa-miR-16-5p
- hsa-miR-503-5p
